# Cxadr

Organism: Mus musculus
Source: miEAA, miRTarBase mature

microRNAs (8):
- mmu-miR-136-5p
- mmu-miR-149-5p
- mmu-miR-338-5p
- mmu-miR-340-5p
- mmu-miR-362-5p
- mmu-miR-466l-3p
- mmu-miR-541-5p
- mmu-miR-694
